Gene set: Polyps
Species: Homo sapiens
Database: Harmonizome dataset HuGE Navigator Gene-Phenotype Associations
Description: Discrete abnormal tissue masses that protrude into the lumen of the DIGESTIVE TRACT or the RESPIRATORY TRACT. Polyps can be spheroidal, hemispheroidal, or irregular mound-shaped structures attached to the MUCOUS MEMBRANE of the lumen wall either by a stalk, pedunculus, or by a broad base.. A usually exophytic mass attached to the underlying tissue by a broad base or a thin stalk. Polyps can be neoplastic or non-neoplastic. Neoplastic polyps usually represent proliferations of the epithelium, and are commonly seen in the gastrointestinal tract. Polyps of the gastrointestinal tract are often called adenomas, are associated with dysplasia, and may eventually transform into carcinomas. Non-neoplastic polyps may be inflammatory, degenerative, or the result of malformations. -- 2004|A usually exophytic mass attached to the underlying tissue by a broad base or a thin stalk. Polyps can be neoplastic or non-neoplastic. Neoplastic polyps usually represent proliferations of the epithelium, and are commonly seen in the gastrointestinal tract. Polyps of the gastrointestinal tract are often called adenomas, are associated with dysplasia, and may eventually transform into carcinomas. Non-neoplastic polyps may be inflammatory, degenerative, or the result of malformations. (Experimental Factor Ontology, EFO_0000662)
Set type: phenotype
Association: gene-phenotype associations by automated GWAS curation
Measurement: genetic association by text-mining

Genes (47):
IL10 CFI C3 C2 SOD1 ABCG1 TNFRSF10A ERCC6 IL1A CXCL8 IGFBP7 TIMP3 ARMS2 MUTYH TLR9 HMCN1 ABCA4 NOA1 TLR6 C5 TLR2 VEGFA KDR SMAD4 APC
POLR2B BMPR1A IL6 TLR5 BRAF REST HTRA1 TLR10 CX3CR1 TNFRSF10A-DT CFH TLR4 TLR1 C7 SERPINF1 VLDLR CETP FBLN5 ABCA1 CFB IL1B TLR3
